GO term: negative regulation of blood vessel remodeling
Species: Gallus gallus
Database: Gene Ontology annotations
Description: Any process that decreases the rate, frequency or extent of blood vessel remodeling, the reorganization or renovation of existing blood vessels.
Identifier: GO:0060313
Synonyms: down-regulation of blood vessel remodeling; negative regulation of blood vessel remodelling
Parent terms: is a negative regulation of tissue remodeling; is a negative regulation of developmental process; is a regulation of blood vessel remodeling
Regulates: negatively regulates blood vessel remodeling
Aspect: biological process
Evidence codes: IEA electronic annotation

Genes annotated directly (1):
- BCR (BCR activator of RhoGEF and GTPase): involved in, IEA
